# Motor Neuron Disease, Lower

Organism: Homo sapiens
Source: Enrichr library DisGeNET
Set type: genes associated with a disease
Resource: https://www.disgenet.org

Genes (16):
- AGTPBP1 (ATP/GTP binding carboxypeptidase 1)
- AR (androgen receptor)
- ASAH1 (N-acylsphingosine amidohydrolase 1)
- CSTB (cystatin B)
- DCTN1 (dynactin subunit 1)
- DNAJB2 (DnaJ heat shock protein family (Hsp40) member B2)
- PLEKHG5 (pleckstrin homology and RhoGEF domain containing G5)
- PNPLA6 (patatin like domain 6, lysophospholipase)
- PRDX3 (peroxiredoxin 3)
- SMN1 (survival of motor neuron 1, telomeric)
- SMN2 (survival of motor neuron 2, centromeric)
- SNRPN (small nuclear ribonucleoprotein polypeptide N)
- SNURF (SNRPN upstream open reading frame)
- SOD1 (superoxide dismutase 1)
- STMN1 (stathmin 1)
- VIM (vimentin)
